Disease: syndromic microphthalmia 14
Species: Xenopus laevis
Database: Alliance of Genome Resources disease annotations
Description: A syndromic microphthalmia characterized by microphthalmia with coloboma or clinical anophthalmia, with or without rhizomelic skeletal dysplasia that has material basis in heterozygous or homozygous mutation in the MAB21L2 gene on chromosome 4q31.3.
Identifier: DOID:0111802
Synonyms: colobomatous microphthalmia-rhizomelic dysplasia syndrome; MAB21L2-RELATED CONDITION; MCOPS14; MCSKS; MICROPHTHALMIA/COLOBOMA AND SKELETAL DYSPLASIA SYNDROME; microphthalmia and/or coloboma with or without rhizomelic skeletal dysplasia
Parent terms: is a autosomal genetic disease; is a syndromic microphthalmia; is a coloboma
Evidence codes: IEA electronic annotation

Associated genes (2):
- mab21l2.L (mab-21-like 2 L homeolog): implicated via orthology, IEA based on MAB21L2 (Hsa)
- mab21l2.S (mab-21-like 2 S homeolog): implicated via orthology, IEA based on MAB21L2 (Hsa)
